Iminodibenzyl
Homo sapiens, DSigDB

Evidence: PubChem bioassay activity

Targets (3):
- AHR (aryl hydrocarbon receptor): AhR Potency (uM) 43.4973 uM
- ESR1 (estrogen receptor 1): Potency 19.4295 uM; Potency 55.2167 uM
- AR (androgen receptor): Potency 43.8602 uM
